Transcription factor: MKX (mohawk homeobox)
Species: Homo sapiens
Database: ChEA3 tissue library, colon
Content: genes co-expressed with the factor in samples of this tissue

Co-expressed genes (300):
DCBLD2, ODAD2, OR51B4, OR51AB1P, PPP3CA, PDP1, ARHGAP29, KITLG, SYT1, TRHR, EREG, CPA4, OR51B8P, CIBAR1, AKAP12, PHLDB2, AACSP1, SACS, PCDH7, QSER1, FRAS1, ITPRID2, OR51B2, FRMD5, ZFHX4,
OR51B5, SH2D5, NAF1, EBAG9P1, SIX4, UNC13A, RP11-144O23.8, NFAT5, ERI1, HTR7, TAS2R6P, USP46, TUBB8P1, ABHD10, RP11-21I4.3, KRTAP2-4, MED13L, CLDN20, ATG12, SLC10A4, GREB1L, ANKRD40, MTAP, KRTAP2-5P, FAM24A,
EHBP1, BDNF, ELFN2, ZNF385B, SLC35F3, GNAI1, LVRN, SLC25A32, OR51B3P, NKX1-2, PABIR2, POLR3G, WWC2, WNT16, PPRC1, SYN2, PPP1R1C, E2F3, MTHFD1L, ERVFRD-3, EIF1AD, SLC27A6, HBE1, M1AP, ERRFI1,
RP11-338O1.3, TAF2, TXNRD3, IRS1, NECTIN3, DCAF1, TICRR, TAS2R3, RPS6KB1, CCND1, KRR1, NEPNP, RP11-210N13.1, SLC9B2, SYTL3, TIAM1, ZKSCAN8, BTRC, RHBDD1, PDCD11, BP-2171C21.5, HEATR6, RP11-46A10.8, SMURF2, ONECUT3,
SDR42E1P3, TEAD1, CSPP1, CIP2A, TSPAN5, MTX3, MPP7, WDR35, TENT4A, NTSR1, ZNF227, TECTA, CAMSAP2, AIMP1P2, AC026954.6, MCC, CUTC, GTF2H2C_2, RPRD1A, MET, MID1, RBM12B, RP11-537E18.1, MINAR1, POP1,
ARL14EPL, AP3S1, PPP4R4, MTNAP1, AC104389.31, RP11-269G24.7, CTD-2010I16.1, ZFPM2, RP11-424I3.1, MYH15, C2CD2, VWDE, MAGEB2, RP11-248C1.4, RNGTT, BBS10, GULP1, SETD7, CHD5, MTND5P15, HSP90AB1, SEC23IP, CHUK, MAGEA2, UCHL5,
CCNYL2, MTCL2, EFCAB7, RP11-255A11.4, GDAP1, RPL32P35, DDX10, CTXN1, CAPRIN2, NKIRAS1, RP5-1142J19.2, TASOR2, EDRF1, RNF182, MAGEB17, ZNF652P1, CRYZP1, SLF2, GCNT1P1, AIRIM, ANKRD61, ZP3RP, PNPLA5, PLCXD2, AC010141.1,
RP11-281P11.1, HMGA2, AP1S3, HS6ST2, RNF141, LLNLF-191C12.1, RP11-252A24.8, URB1, GCM2, NALF2, ANKRD33B, RP3-419C19.2, PLAC8L1, SMG8, ZNF804A, DEPDC1, CEP170, RP11-252I14.2, NAP1L5, NAA25, RP11-118E9.1, ZKSCAN2, G2E3, RP11-500M10.1, CLIP4,
RAB11FIP2, CYCSP10, RP3-408N23.4, SETD5, CAV2, OR51A10P, RP11-746P2.3, GPR135, GTSF1, TAS2R9, TBC1D19, AGO2, MKI67, DOCK3, RP11-777B9.1, PTPN11, ZNF142, ZC2HC1A, ZC3H13, TWNK, LRIT3, EXOSC9, RPE65, MTND4LP3, MCTS2,
GABRQ, AC091069.1, GABRG2, RP11-831F12.3, DIRAS1, MTND4P17, ENOX1, RP11-30L15.4, GSTM3P1, UBE2FP3, CLOCK, EIF3A, PPP2R2C, RP11-116O11.2, MBNL2, ACACA, RP11-295D4.7, RP11-381E24.1, GEMIN5, KIF18A, PAXBP1, RP3-344J20.3, GJC1, CLASP1, RP11-11A9.1,
MCMBP, ZNF518B, BECN1P2, SULT4A1, TAS2R8, MDN1, AC067940.1, RP11-110I1.5, RBFOX2, HSPD1P11, RPL29P29, NDUFB2P1, MTERF3, AL138706.1, NDUFA8P1, KRR1P1, HS3ST1, NUP188, TMEM201, PPID, OR51B6, SASS6, UBR5, NPTXR, RP11-115C21.4,
KATNAL1, CHORDC1, RP1-85D24.1, DDX46, PPAT, MYOF, PTCD2, PTPRS, LHX2, TLCD5, OR4X1, OR51I1, RP11-253M7.3, GALNT13, USP9YP1, RP11-9E13.4, RGS20, HUWE1, FXR1, SMARCC1, MPP3, STXBP5L, AC140725.8, OR51J1, GNPDA2
